Gene list: ripoptosome
Species: Homo sapiens
Database: Harmonizome dataset COMPARTMENTS Curated Protein Localization Evidence Scores
Description: A protein complex whose core components are the receptor-interacting serine/threonine-protein kinases RIPK1 and RIPK3 (also called RIP1 and RIP3). Formation of the ripoptosome can induce an extrinsic apoptotic signaling pathway or a necroptotic signaling pathway. The composition of this protein complex may depend on several factors including nature of the signal, cell type and more. (Gene Ontology, GO_0097342)
Set type: cellular component
Association: protein-cellular component associations by integrating evidence from manual literature curation
Measurement: association by literature curation

Genes (7):
RIPK1 FADD TICAM1 CFLAR CASP8 CASP10 RIPK3
